Organism: Homo sapiens
Source: Gene Ontology annotations
Aspect: biological process
Evidence codes: IBA biological aspect of ancestor; IDA direct assay; IEA electronic annotation; IEP expression pattern; ISS sequence or structural similarity; NAS non-traceable author statement; TAS traceable author statement

Genes annotated directly (19):
- IL6 (interleukin 6): involved in, TAS PMID:12832423
- IL1RN (interleukin 1 receptor antagonist): involved in, IDA PMID:9185517
- IL10RB (interleukin 10 receptor subunit beta): involved in, NAS PMID:25706098
- IL22 (interleukin 22): involved in, NAS PMID:11481447; NAS PMID:25706098
- IL22RA1 (interleukin 22 receptor subunit alpha 1): involved in, NAS PMID:25706098
- APOL2 (apolipoprotein L2): involved in, NAS PMID:11374903
- ORM1 (orosomucoid 1): involved in, TAS PMID:2822385; IEA
- SIGIRR (single Ig and TIR domain containing): involved in, ISS; IEA
- ORM2 (orosomucoid 2): involved in, TAS PMID:2970990; IEA
- CEBPB (CCAAT enhancer binding protein beta): involved in, TAS PMID:2112087
- AHSG (alpha 2-HS glycoprotein): involved in, IDA PMID:12153747; IBA
- INS (insulin): involved in, IDA PMID:14739855
- IL6R (interleukin 6 receptor): involved in, TAS PMID:12832423
- ITIH4 (inter-alpha-trypsin inhibitor heavy chain 4): involved in, IEP PMID:19263524
- APCS (amyloid P component, serum): involved in, TAS PMID:2987268; IBA
- LBP (lipopolysaccharide binding protein): involved in, IEP PMID:12932360; IBA; IEA; ISS PMID:2477488
- CRP (C-reactive protein): involved in, TAS PMID:2477488; IBA
- PLSCR1 (phospholipid scramblase 1): involved in, ISS
- MBL2 (mannose binding lectin 2): involved in, TAS PMID:2477488

Genes annotated directly: involved in, IEA (5):
- ASS1 (argininosuccinate synthase 1)
- EPO (erythropoietin)
- LCN2 (lipocalin 2)
- STAT3 (signal transducer and activator of transcription 3)
- TFRC (transferrin receptor)

Complexes and other annotated entities (1):
- Interleukin-22 receptor-ligand complex: involved in, NAS PMID:25706098

GO term: acute-phase response
An acute inflammatory response that involves non-antibody proteins whose concentrations in the plasma increase in response to infection or injury of homeothermic animals.
Identifier: GO:0006953
Parent terms: is a acute inflammatory response
